Organism: Homo sapiens
Source: Harmonizome dataset ENCODE Transcription Factor Binding Site Profiles (part 2 of 3)
Set type: transcription factor binding site profile
Association: gene-transcription factor binding site profile associations by binding of transcription factor near transcription start site of gene in cell line
Measurement: transcription factor DNA-binding by ChIP-seq

Genes, continued:
HMGN4, HMGXB3, HMGXB4, HMMR, HMOX2, HMX3, HNRNPA0, HNRNPA1, HNRNPA1L2, HNRNPA1P10, HNRNPA2B1, HNRNPA3, HNRNPAB, HNRNPD, HNRNPDL, HNRNPF, HNRNPH1, HNRNPH3, HNRNPL, HNRNPLL, HNRNPR, HNRNPU, HNRNPUL1, HNRNPUL2, HNRNPUL2-BSCL2,
HOMER1, HOOK2, HOOK3, HOXB9, HOXC4, HOXC5, HOXC6, HOXC9, HP1BP3, HPCA, HPCAL1, HPD, HPF1, HPN, HPRT1, HPS1, HPS3, HPS4, HPS5, HPS6, HRAS, HRC, HRH3, HROB, HS1BP3,
HS2ST1, HS3ST3A1, HSBP1, HSCB, HSD11B1L, HSD17B1, HSD17B10, HSD17B11, HSD17B4, HSDL1, HSDL2, HSF1, HSF2, HSF2BP, HSF4, HSP90AB1, HSP90B1, HSPA13, HSPA14, HSPA1L, HSPA4, HSPA4L, HSPA5, HSPA8, HSPA9,
HSPB1, HSPB6, HSPB7, HSPB9, HSPBAP1, HSPBP1, HSPD1, HSPE1, HSPE1-MOB4, HSPH1, HTATIP2, HTR5A, HTRA2, HUS1, HUWE1, HYAL2, HYAL3, HYCC2, HYOU1, HYPK, IARS1, IARS2, IBA57, IBTK, ICA1,
ICA1L, ICAM4, ICAM5, ICE1, ICE2, ICMT, ID1, ID3, IDE, IDH1, IDH2, IDH3A, IDH3B, IDH3G, IDI1, IDUA, IER2, IER3, IER3IP1, IER5, IFI27L1, IFI30, IFI35, IFITM5, IFNAR1,
IFNAR2, IFNGR1, IFRD2, IFT122, IFT140, IFT172, IFT20, IFT22, IFT25, IFT46, IFT54, IFT56, IFT70A, IFT70B, IFT80, IFT88, IGBP1, IGF1R, IGF2BP1, IGF2BP2, IGF2BP3, IGF2R, IGFBP6, IGFLR1, IGHMBP2,
IGSF3, IGSF9, IK, IKBIP, IKBKB, IL10RA, IL10RB, IL11, IL13RA1, IL15RA, IL17D, IL17RA, IL27RA, IL34, IL6ST, ILF2, ILF3, ILK, ILKAP, IMMP2L, IMMT, IMP3, IMP4, IMPA1, IMPA2,
IMPACT, IMPDH1, IMPDH2, INAFM1, INCA1, INCENP, ING1, ING2, ING3, ING4, ING5, INHA, INIP, INKA2, INO80, INO80B, INO80B-WBP1, INO80E, INPP4A, INPP5A, INPP5B, INPP5E, INPP5F, INPP5K, INPPL1,
INSIG1, INSM2, INSR, INSRR, INTS1, INTS10, INTS11, INTS12, INTS13, INTS14, INTS15, INTS3, INTS4, INTS5, INTS6, INTS7, INTS8, INTS9, INTU, INVS, IPMK, IPO11, IPO13, IPO4, IPO7,
IPO8, IPO9, IPPK, IQCC, IQCE, IQCH, IQCK, IQCN, IQGAP1, IQGAP2, IQGAP3, IQSEC3, IQUB, IRAG1-AS1, IRAK1, IRAK2, IREB2, IRF1, IRF2, IRF2BP1, IRF2BP2, IRF2BPL, IRF3, IRF6, IRF7,
IRX5, ISCA1, ISCU, ISG15, ISG20, ISG20L2, ISOC1, ISOC2, IST1, ISY1, ISY1-RAB43, ISYNA1, ITCH, ITFG1, ITFG2, ITGA5, ITGAV, ITGB1, ITGB1BP1, ITGB5, ITM2A, ITPKA, ITPKC, ITPR1, ITPR3,
ITPRID2, ITPRIPL2, ITSN1, ITSN2, IVNS1ABP, IWS1, IZUMO1, IZUMO4, JADE1, JADE2, JAGN1, JAK1, JAK2, JARID2, JKAMP, JMJD1C, JMJD4, JMJD6, JMJD7, JMJD7-PLA2G4B, JMJD8, JMY, JOSD1, JOSD2, JPT1,
JPT2, JPX, JRK, JRKL, JTB, JUN, JUNB, JUND, JUP, KANK2, KANSL2, KANSL3, KARS1, KAT2A, KAT2B, KAT5, KAT6A, KAT6B, KAT7, KAT8, KATNA1, KATNAL1, KATNBL1, KATNIP, KBTBD2,
KBTBD4, KBTBD6, KBTBD7, KBTBD8, KCMF1, KCNAB2, KCNC1, KCNC4, KCNH1, KCNH2, KCNH4, KCNH6, KCNJ4, KCNK5, KCNMB4, KCNN3, KCNQ1OT1, KCNQ4, KCNQ5, KCNS2, KCTD10, KCTD11, KCTD13, KCTD15, KCTD16,
KCTD18, KCTD2, KCTD20, KCTD21, KCTD3, KCTD5, KCTD6, KCTD7, KCTD9, KDELR1, KDELR2, KDM1A, KDM1B, KDM2A, KDM3A, KDM3B, KDM4A, KDM4B, KDM4C, KDM4D, KDM5A, KDM5B, KDM5C, KDM7A, KDSR,
KEAP1, KHDC1, KHDRBS1, KHK, KHNYN, KHSRP, KIAA0040, KIAA0232, KIAA0319L, KIAA0513, KIAA0586, KIAA0753, KIAA0825, KIAA1143, KIAA1191, KIAA1328, KIAA1549, KIAA1586, KIAA1958, KIAA2013, KICS2, KIDINS220, KIF11, KIF13A, KIF13B,
KIF14, KIF15, KIF17, KIF18B, KIF1B, KIF1C, KIF20A, KIF21A, KIF21B, KIF22, KIF23, KIF24, KIF2A, KIF2C, KIF3B, KIF3C, KIF5B, KIF5C, KIF9, KIFBP, KIFC2, KIFC3, KIN, KISS1R, KLC1,
KLC2, KLC3, KLC4, KLF1, KLF10, KLF11, KLF13, KLF16, KLF2, KLF3, KLF6, KLF9, KLHDC10, KLHDC2, KLHDC3, KLHDC4, KLHDC8B, KLHL10, KLHL11, KLHL12, KLHL15, KLHL17, KLHL18, KLHL2, KLHL20,
KLHL21, KLHL22, KLHL24, KLHL27, KLHL28, KLHL32, KLHL36, KLHL42, KLHL5, KLHL7, KLHL8, KLLN, KMT2A, KMT2C, KMT2D, KMT2E, KMT5A, KMT5B, KNL1, KNOP1, KNSTRN, KNTC1, KPNA1, KPNA2, KPNA4,
KPNA5, KPNA6, KPNB1, KPTN, KRABD3, KRAS, KRCC1, KREMEN2, KRI1, KRIT1, KRR1, KRT10-AS1, KRT18, KRT8, KTI12, KTN1, KTN1-AS1, KXD1, KYAT1, KYAT3, L1CAM, L2HGDH, L3HYPDH, L3MBTL2, LACTB,
LACTB2, LAGE3, LAMA5, LAMC3, LAMP1, LAMTOR2, LAMTOR3, LAMTOR4, LAMTOR5, LANCL2, LAP3, LAPTM4B, LARGE2, LARP1B, LARP4, LARS1, LARS2, LAS1L, LASP1, LATS1, LATS2, LBH, LBR, LCA5, LCA5L,
LCLAT1, LCMT1, LCMT2, LCN2, LCOR, LCORL, LCP1, LDAF1, LDAH, LDB1, LDHA, LDHB, LDLR, LDLRAP1, LEKR1, LEMD2, LEMD3, LENG1, LENG8, LENG9, LEO1, LEPR, LEPROT, LEPROTL1, LETM1,
LETM2, LETMD1, LGALS1, LGALS8-AS1, LHB, LHFPL5, LHPP, LIAT1, LIG1, LIG3, LIMD1, LIMK1, LIMS1, LIN28A, LIN37, LIN52, LIN54, LIN7B, LIN7C, LIN9, LINC00115, LINC00235, LINC00240, LINC00265, LINC00273,
LINC00324, LINC00339, LINC00467, LINC00471, LINC00526, LINC00652, LINC01011, LINC01194, LINC01465, LINC01547, LINC01621, LINC01816, LINC02897, LINS1, LIPT1, LLGL1, LLGL2, LLPH, LMAN2, LMBR1, LMBRD1, LMBRD2, LMF2, LMLN, LMNA,
LMNB1, LMNB2, LMNTD2, LMO4, LMTK2, LMTK3, LNP1, LNPEP, LNPK, LNX2, LOC100129361, LOC100129518, LOC100129917, LOC100130417, LOC100130691, LOC100130950, LOC100130987, LOC100131496, LOC100131564, LOC100131655, LOC100131691, LOC100132356, LOC100133091, LOC100133315, LOC100134368,
LOC100268168, LOC100270746, LOC100270804, LOC100272217, LOC100287015, LOC100287036, LOC100287042, LOC100287944, LOC100288069, LOC100288181, LOC100288842, LOC100289230, LOC100289361, LOC100289495, LOC100289511, LOC100289561, LOC100294362, LOC100379224, LOC100499484, LOC100505666, LOC100506023, LOC100506083, LOC100506207, LOC100506368, LOC100506469,
LOC100506713, LOC100506804, LOC100507053, LOC100507217, LOC100507250, LOC100507346, LOC100507373, LOC100507377, LOC100507462, LOC100507501, LOC100507557, LOC100507564, LOC100507634, LOC100630918, LOC100630923, LOC143666, LOC145783, LOC148413, LOC150776, LOC153684, LOC155060, LOC256880, LOC257396, LOC283335, LOC283922,
LOC284865, LOC286059, LOC286190, LOC344967, LOC389247, LOC389705, LOC391322, LOC400927, LOC401052, LOC439994, LOC440600, LOC440700, LOC441242, LOC554206, LOC642236, LOC642361, LOC642852, LOC643201, LOC643339, LOC643770, LOC644656, LOC644961, LOC646626, LOC646762, LOC647323,
LOC648691, LOC652276, LOC728323, LOC728613, LOC728730, LOC728739, LOC728743, LOC728752, LOC729506, LOC729911, LOC81691, LOC93622, LOH12CR2, LONP1, LONP2, LONRF1, LONRF2, LOXL3, LPCAT1, LPCAT4, LPGAT1, LPIN1, LPIN2, LPXN, LRBA,
LRCH3, LRCH4, LRFN4, LRGUK, LRIF1, LRIG2, LRP1, LRP10, LRP11, LRP12, LRP5, LRP6, LRP8, LRPAP1, LRPPRC, LRR1, LRRC10B, LRRC14, LRRC20, LRRC24, LRRC28, LRRC37A3, LRRC40, LRRC41, LRRC42,
LRRC45, LRRC46, LRRC47, LRRC56, LRRC57, LRRC59, LRRC61, LRRC73, LRRC8A, LRRC8B, LRRC8E, LRRCC1, LRRFIP2, LRSAM1, LRTOMT, LRWD1, LSG1, LSM1, LSM10, LSM12, LSM14A, LSM14B, LSM3, LSM4, LSM5,
LSM6, LSM7, LSR, LSS, LTAP1, LTBP1, LTBP3, LTBR, LTK, LTN1, LTO1, LTV1, LUC7L, LUC7L2, LUC7L3, LUZP1, LUZP6, LY6E, LY6E-DT, LYAR, LYL1, LYN, LYPLA1, LYPLA2, LYRM1,
LYRM2, LYRM4, LYRM7, LYRM9, LYSET, LYSMD1, LYSMD2, LYSMD3, LYST, LZIC, LZTFL1, LZTR1, LZTS2, M6PR, MACF1, MACIR, MACO1, MACROD1, MACROH2A1, MAD1L1, MAD2L1, MAD2L1BP, MADD, MAF1, MAFA,
MAFF, MAFG, MAFG-AS1, MAGEA12, MAGEF1, MAGIX, MAGOH, MAGT1, MAK, MAK16, MALAT1, MALSU1, MAML3, MAMSTR, MAN1A1, MAN1A2, MAN1B1, MAN1C1, MAN2A1, MAN2A2, MAN2B2, MAN2C1, MANBA, MANBAL, MANEAL,
MANF, MAP1A, MAP1B, MAP1LC3B, MAP1LC3B2, MAP1LC3C, MAP1S, MAP2K1, MAP2K2, MAP2K4, MAP2K5, MAP2K7, MAP3K1, MAP3K10, MAP3K11, MAP3K12, MAP3K14, MAP3K20, MAP3K3, MAP3K4, MAP3K5, MAP3K6, MAP3K7, MAP3K8, MAP4,
MAP4K1, MAP4K2, MAP4K3, MAP7, MAP7D1, MAPDA, MAPK1, MAPK11, MAPK12, MAPK14, MAPK15, MAPK1IP1L, MAPK6, MAPK7, MAPK8IP1, MAPK8IP2, MAPK8IP3, MAPK9, MAPKAP1, MAPKAPK2, MAPKAPK3, MAPKAPK5, MAPKAPK5-AS1, MAPKBP1, MAPRE1,
MAPRE2, MAPRE3, MARCHF10, MARCHF4, MARCHF5, MARCHF6, MARCHF7, MARCHF8, MARCKSL1, MARK2, MARS1, MARS2, MAST1, MAST2, MAT2A, MATCAP1, MATCAP2, MATR3, MAU2, MAX, MAZ, MBD1, MBD3, MBD4, MBD5,
MBD6, MBLAC1, MBLAC2, MBNL1, MBOAT1, MBOAT2, MBOAT7, MBTD1, MBTPS1, MC1R, MCAM, MCAT, MCCC1, MCCC2, MCEE, MCF2L2, MCFD2, MCIDAS, MCL1, MCM10, MCM2, MCM3, MCM3AP, MCM3AP-AS1, MCM4,
MCM5, MCM6, MCM7, MCM8, MCMBP, MCOLN1, MCPH1, MCRIP1, MCRIP2, MCRS1, MCU, MCUR1, MDC1, MDH1, MDH2, MDK, MDM2, MDM4, MDN1, ME1, MEA1, MEAF6, MEAK7, MECP2, MECR,
MED10, MED11, MED13, MED14, MED15, MED16, MED17, MED18, MED19, MED20, MED21, MED22, MED23, MED25, MED26, MED27, MED28, MED29, MED30, MED31, MED8, MEF2A, MEF2D, MEGF8, MEGF9,
MEIG1, MEIOB, MELTF, MELTF-AS1, MEMO1, MEN1, MEPCE, MERTK, MESD, METAP1, METAP1D, METAP2, METRNL, METTL1, METTL13, METTL14, METTL17, METTL18, METTL21A, METTL23, METTL25, METTL25B, METTL26, METTL27, METTL2A,
METTL2B, METTL3, METTL4, METTL5, METTL6, METTL8, METTL9, MEX3A, MEX3D, MFAP1, MFAP3, MFAP3L, MFGE8, MFHAS1, MFN1, MFN2, MFNG, MFSD1, MFSD11, MFSD12, MFSD8, MGA, MGAT1, MGAT2, MGAT4B,
MGC72080, MGME1, MGRN1, MIB1, MIB2, MICAL1, MICAL2, MICALL1, MICALL2, MICOS10, MICOS10-NBL1, MICOS13, MICU1, MICU2, MIDN, MIEF2, MIEN1, MIER1, MIER2, MIER3, MIF, MIF4GD, MIGA1, MIIP, MIMS1,
MINDY1, MINDY2, MINDY3, MINDY4, MINK1, MINPP1, MIOS, MIPEP, MIR1181, MIR1205, MIR1236, MIR1253, MIR126, MIR1282, MIR1292, MIR1306, MIR130B, MIR132, MIR141, MIR142, MIR143, MIR145, MIR1470, MIR148A, MIR153-1,
MIR1538, MIR1539, MIR17, MIR17HG, MIR182, MIR18A, MIR1908, MIR191, MIR1914, MIR1915, MIR1915HG, MIR193A, MIR193B, MIR199B, MIR200C, MIR202, MIR210, MIR210HG, MIR2110, MIR212, MIR22, MIR22HG, MIR2861, MIR301B, MIR3124,
MIR3143, MIR3153, MIR3154, MIR3155A, MIR3155B, MIR3175, MIR3178, MIR3188, MIR3189, MIR3190, MIR3191, MIR3193, MIR3199-1, MIR3199-2, MIR320A, MIR330, MIR33B, MIR3609, MIR3610, MIR3613, MIR3615, MIR3618, MIR3648-1, MIR3649, MIR3651,
MIR3652, MIR3655, MIR3656, MIR3661, MIR3678, MIR3684, MIR3687-1, MIR3912, MIR3913-1, MIR3913-2, MIR3917, MIR3939, MIR3944, MIR3960, MIR425, MIR4258, MIR4273, MIR4322, MIR4426, MIR4434, MIR4442, MIR4449, MIR4453, MIR4453HG, MIR4466,
MIR4469, MIR4470, MIR4479, MIR4488, MIR4505, MIR4515, MIR4519, MIR4521, MIR4523, MIR4530, MIR4638, MIR4646, MIR4651, MIR4658, MIR4664, MIR4665, MIR4666A, MIR4674, MIR4678, MIR4683, MIR4687, MIR4690, MIR4706, MIR4707, MIR4716,
MIR4727, MIR4733, MIR4734, MIR4738, MIR4741, MIR4754, MIR4761, MIR4767, MIR4781, MIR4784, MIR4792, MIR574, MIR611, MIR636, MIR638, MIR647, MIR648, MIR658, MIR659, MIR661, MIR663A, MIR663B, MIR7-3, MIR7-3HG, MIR718,
MIR760, MIR762, MIR92B, MIR933, MIR937, MIRLET7BHG, MIRLET7I, MIS12, MIS18A, MIS18BP1, MISO1, MITD1, MITF, MIX23, MKKS, MKLN1, MKNK1, MKNK2, MKRN1, MKRN2, MKS1, MLEC, MLF2, MLH1, MLLT1,
MLLT10, MLLT11, MLLT6, MLST8, MLX, MLXIP, MLXIPL, MLYCD, MMAA, MMAB, MMACHC, MMADHC, MMGT1, MMP15, MMP17, MMP24, MMRN2, MMS19, MMS22L, MMUT, MNAT1, MND1, MNS1, MNT, MNX1,
MOAP1, MOB1A, MOB1B, MOB2, MOB3A, MOB3C, MOB4, MOCOS, MOCS2, MOCS3, MOGS, MOK, MON1A, MON2, MORC2, MORC3, MORF4L1, MORN1, MORN2, MOSPD3, MOV10, MPC1, MPC2, MPG, MPHOSPH10,
MPHOSPH6, MPHOSPH8, MPI, MPLKIP, MPND, MPP1, MPPE1, MPST, MPV17, MPV17L2, MPZL1, MRAP2, MRGBP, MRGPRE, MRI1, MRM1, MRM2, MRM3, MRNIP, MROH8, MRPL1, MRPL10, MRPL12, MRPL13, MRPL14,
MRPL15, MRPL16, MRPL17, MRPL18, MRPL19, MRPL2, MRPL20, MRPL21, MRPL22, MRPL23, MRPL24, MRPL27, MRPL28, MRPL3, MRPL30, MRPL32, MRPL33, MRPL34, MRPL36, MRPL37, MRPL38, MRPL39, MRPL4, MRPL40, MRPL41,
MRPL42, MRPL43, MRPL44, MRPL46, MRPL47, MRPL48, MRPL49, MRPL50, MRPL51, MRPL52, MRPL53, MRPL54, MRPL55, MRPL57, MRPL58, MRPL9, MRPS11, MRPS12, MRPS14, MRPS15, MRPS16, MRPS17, MRPS18A, MRPS18C, MRPS2,
MRPS21, MRPS22, MRPS23, MRPS24, MRPS25, MRPS26, MRPS28, MRPS30, MRPS31, MRPS33, MRPS34, MRPS35, MRPS5, MRPS6, MRPS7, MRPS9, MRRF, MRTFA, MRTO4, MSANTD2, MSH3, MSH6, MSI2, MSL1, MSL3,
MSMO1, MSN, MSRB1, MST1, MST1P2, MSTO1, MSTO2P, MSX1, MTA2, MTA3, MTBP, MTCH1, MTCH2, MTCP1, MTERF2, MTERF3, MTERF4, MTF1, MTF2, MTFMT, MTFP1, MTFR1, MTFR1L, MTFR2, MTG1,
MTG2, MTHFD1, MTHFD1L, MTHFD2, MTHFD2L, MTHFR, MTHFS, MTIF2, MTM1, MTMR1, MTMR10, MTMR12, MTMR14, MTMR2, MTMR3, MTMR4, MTMR6, MTMR9, MTNAP1, MTOR, MTPAP, MTPN, MTR, MTRES1, MTREX,
MTRF1, MTRR, MTSS2, MTTP, MTURN, MTX1, MTX2, MUC1, MUL1, MUS81, MUTYH, MVB12A, MVD, MVK, MXD1, MXD3, MXD4, MYADM, MYB, MYBBP1A, MYBL1, MYBL2, MYC, MYCBP, MYCBP2,
MYCL, MYD88, MYDGF, MYH10, MYH7B, MYH9, MYL12A, MYL12B, MYL6B, MYLIP, MYNN, MYO15B, MYO18A, MYO19, MYO1C, MYO1D, MYO5A, MYO6, MYO9A, MYO9B, MYORG, MYPOP, MYRF, MYSM1, MZF1,
MZT1, MZT2A, MZT2B, N4BP1, N4BP2, N4BP3, NAA10, NAA15, NAA25, NAA38, NAA40, NAA80, NAB1, NAB2, NABP1, NABP2, NACA, NACC1, NACC2, NADK, NADK2, NADSYN1, NAE1, NAF1, NAGK,
NAGLU, NAGPA, NAIF1, NALF1, NAMPT, NANOS1, NANS, NAP1L1, NAP1L4, NAPA, NAPB, NAPEPLD, NAPG, NAPRT, NARF, NARS1, NARS2, NASP, NAT10, NAT14, NAT9, NAXE, NBAS, NBEAL2, NBN,
NBPF1, NBR1, NCAPD2, NCAPD3, NCAPG, NCAPG2, NCAPH, NCAPH2, NCBP1, NCBP2, NCBP3, NCDN, NCK1, NCKAP1, NCKAP5L, NCKIPSD, NCLN, NCOA3, NCOA4, NCOA5, NCOA6, NCOA7, NCOR1, NCOR2, NCR3LG1,
NCSTN, NDC1, NDC80, NDEL1, NDFIP1, NDFIP2, NDOR1, NDRG3, NDST2, NDUFA1, NDUFA10, NDUFA11, NDUFA13, NDUFA2, NDUFA3, NDUFA5, NDUFA6, NDUFA7, NDUFAB1, NDUFAF1, NDUFAF3, NDUFAF4, NDUFAF5, NDUFAF6, NDUFAF7,
NDUFAF8, NDUFB1, NDUFB10, NDUFB2, NDUFB3, NDUFB5, NDUFB6, NDUFB7, NDUFB9, NDUFC1, NDUFC2, NDUFC2-KCTD14, NDUFS3, NDUFS5, NDUFS6, NDUFS7, NDUFV1, NDUFV2, NDUFV3, NEAT1, NECAB3, NECAP1, NECAP2, NECTIN1, NECTIN2,
NEDD4, NEDD8, NEDD8-MDP1, NEFH, NEIL1, NEIL2, NEIL3, NEK1, NEK2, NEK4, NEK5, NEK7, NEK8, NEK9, NELFA, NELFB, NEMP1, NEMP2, NENF, NETO2, NEU1, NEU3, NEURL2, NF1, NFAT5,
NFATC2IP, NFATC3, NFE2, NFE2L1, NFE2L2, NFE2L3, NFIC, NFIL3, NFKB1, NFKB2, NFKBIA, NFKBIB, NFKBID, NFKBIE, NFKBIL1, NFRKB, NFS1, NFX1, NFXL1, NFYA, NFYB, NFYC, NGRN, NHERF1, NHERF2,
NHP2, NHSL3, NIBAN1, NICN1, NICOL1, NIFK, NIP7, NIPA1, NIPA2, NIPAL3, NIPBL, NIPSNAP2, NIPSNAP3A, NISCH, NIT1, NIT2, NKAPD1, NKD2, NKIRAS1, NKIRAS2, NKTR, NLE1, NLK, NLN, NME1,
NME1-NME2, NME2, NME3, NME4, NME6, NME7, NMI, NMNAT1, NMRAL1, NMT1, NMT2, NMU, NNT, NOA1, NOAZFP, NOB1, NOC2L, NOC3L, NOC4L, NOCT, NOD1, NOL10, NOL11, NOL12, NOL3,
NOL6, NOL7, NOL8, NOL9, NOLC1, NOM1, NOP10, NOP14, NOP14-AS1, NOP16, NOP2, NOP53, NOP56, NOP58, NOP9, NOPCHAP1, NOS3, NOSIP, NOTCH1, NOTCH2NLA, NOTUM, NOXA1, NPAS4, NPAT, NPB,
NPC1, NPDC1, NPHP4, NPL, NPLOC4, NPM1, NPPB, NPRL2, NPTXR, NQO1, NQO2, NR1D1, NR1D2, NR1H2, NR1H3, NR2C1, NR2C2, NR2C2AP, NR2F6, NR4A2, NR4A3, NR6A1, NRARP, NRAS, NRBF2,
NRBP1, NRBP2, NRDC, NRF1, NRIP3, NRM, NRSN2, NRXN2, NSA2, NSD1, NSD2, NSD3, NSDHL, NSFL1C, NSG2, NSL1, NSMAF, NSMCE2, NSMCE3, NSMCE4A, NSMF, NSUN2, NSUN4, NSUN5, NSUN6,
NT5C, NT5C2, NT5C3A, NT5C3B, NT5DC1, NT5DC2, NT5DC3, NT5M, NTAN1, NTAQ1, NTHL1, NTMT1, NTRK1, NUB1, NUBP2, NUBPL, NUCB1, NUCB2, NUCKS1, NUCLEOLIN, NUDC, NUDCD1, NUDCD2, NUDCD3, NUDT1,
NUDT13, NUDT15, NUDT16L1, NUDT18, NUDT19, NUDT2, NUDT21, NUDT22, NUDT3, NUDT4, NUDT4B, NUDT5, NUDT6, NUDT8, NUDT9, NUF2, NUFIP1, NUFIP2, NUMA1, NUMBL, NUP107, NUP133, NUP153, NUP155, NUP160,
NUP188, NUP210, NUP214, NUP35, NUP37, NUP42, NUP43, NUP50, NUP54, NUP58, NUP85, NUP88, NUP93, NUP98, NUS1, NUSAP1, NUTF2, NVL, NXF1, NXPH1, NXPH3, NXT1, NYAP1, OAF, OARD1,
OAT, OAZ1, OAZ3, OBSL1, OCEL1, OCIAD1, ODAD1, ODAD3, ODC1, ODF2, ODR4, OFD1, OGA, OGDH, OGDHL, OGFOD1, OGFOD2, OGFOD3, OGFR, OGG1, OGT, OIP5, OLA1, OLMALINC, OMA1,
OPA1, OPLAH, OPN3, OPRL1, OPTN, ORAI1, ORAI2, ORAI3, ORC1, ORC2, ORC3, ORC4, ORC5, ORC6, ORMDL2, ORMDL3, OS9, OSBP, OSBPL2, OSBPL3, OSBPL5, OSBPL6, OSBPL7, OSBPL8, OSCAR,
OSER1, OSGEP, OSGIN1, OSGIN2, OSR2, OST4, OSTC, OSTM1, OTOP2, OTUB1, OTUD1, OTUD3, OTUD4, OTUD5, OTUD6B, OTUD7B, OTULIN, OVCA2, OXA1L, OXCT1, OXLD1, OXNAD1, OXSR1, P2RX4, P2RX6,
P2RX6P, P2RY1, P3H1, P4HA1, P4HA2, P4HB, PA2G4, PAAF1, PABIR1, PABPC1, PABPC1L, PABPC4, PACC1, PACRG, PACRGL, PACS1, PACS2, PACSIN2, PACSIN3, PAF1, PAFAH1B2, PAFAH1B3, PAFAH2, PAGR1, PAICS,
PAIP1, PAIP2, PAK1IP1, PAK2, PAK4, PALB2, PALD1, PALS2, PAM16, PAN3, PAN3-AS1, PANK1, PANK2, PANK3, PANK4, PANX1, PAPOLA, PAPSS1, PAQR3, PAQR4, PAQR8, PARD3, PARD6A, PARD6B, PARK7,
PARL, PARN, PARP1, PARP12, PARP16, PARP2, PARP3, PARP4, PARP6, PARP9, PARPBP, PARS2, PASK, PATL1, PATZ1, PAXBP1, PAXBP1-AS1, PAXIP1, PAXX, PBK, PBLD, PBRM1, PC, PCBD1, PCBD2,
PCBP1, PCBP1-AS1, PCBP2, PCCA, PCDH1, PCED1A, PCED1B, PCGF1, PCGF2, PCGF3, PCGF5, PCID2, PCIF1, PCM1, PCMT1, PCMTD1, PCMTD2, PCNA, PCNA-AS1, PCNP, PCNT, PCNX3, PCNX4, PCOTH, PCSK4,
PCSK7, PCYOX1, PCYOX1L, PCYT1A, PCYT2, PDAP1, PDCD10, PDCD11, PDCD2, PDCD2L, PDCD5, PDCD6, PDCD6IP, PDCD7, PDCL3, PDE12, PDE3B, PDE4A, PDE4DIP, PDE6D, PDE7A, PDE8A, PDF, PDGFA, PDHA1,
PDHX, PDIA3, PDIA4, PDIA5, PDIA6, PDIK1L, PDK1, PDLIM1, PDLIM5, PDLIM7, PDP2, PDPK1, PDS5A, PDSS1, PDXDC1, PDXDC2P-NPIPB14P, PDXK, PDXP, PDZD8, PEA15, PEAK1, PEAK3, PEBP1, PEDS1, PEDS1-UBE2V1,
PEF1, PELP1, PEMT, PEPD, PER1, PER2, PER3, PET100, PET117, PEX1, PEX10, PEX11B, PEX11G, PEX12, PEX13, PEX14, PEX16, PEX26, PEX3, PEX6, PEX7, PFAS, PFDN2, PFDN4, PFDN5,
PFKFB3, PFKL, PFKM, PFKP, PFN1, PFN4, PGAM5, PGAP2, PGAP6, PGBD1, PGBD2, PGBD4, PGD, PGGHG, PGK1, PGLS, PGM2, PGM2L1, PGM3, PGPEP1, PGRMC1, PGRMC2, PGS1, PHACTR4, PHAF1,
PHAX, PHB1, PHB2, PHETA1, PHF1, PHF10, PHF11, PHF12, PHF13, PHF19, PHF2, PHF20, PHF20L1, PHF21A, PHF23, PHF5A, PHF7, PHF8, PHIP, PHKA2, PHKB, PHLDA2, PHLPP1, PHOSPHO2, PHOSPHO2-KLHL23,
PHPT1, PHRF1, PHTF1, PHTF2, PHYKPL, PI4K2B, PI4KA, PI4KB, PIAS1, PIAS2, PIAS3, PIAS4, PICALM, PICK1, PIDD1, PIERCE1, PIEZO1, PIGC, PIGF, PIGG, PIGH, PIGK, PIGL, PIGP, PIGQ,
PIGS, PIGT, PIGU, PIGV, PIGW, PIGX, PIGY, PIGZ, PIH1D1, PIH1D2, PIK3C3, PIK3CA, PIK3IP1, PIK3R1, PIK3R2, PIK3R3, PIK3R4, PIKFYVE, PILRB, PIM1, PIM3, PIN1, PINK1, PINX1, PIP4K2A,
PIP4K2B, PIP4K2C, PIP4P2, PIP5KL1, PISD, PITHD1, PITPNA, PITPNB, PITPNC1, PITPNM1, PITX1, PITX3, PJA2, PJVK, PKD2L2, PKIB, PKIG, PKM, PKMYT1, PKN1, PKN2, PKN3, PKNOX1, PKP3, PKP4,
PLA2G12A, PLA2G15, PLAAT3, PLAG1, PLAGL1, PLAGL2, PLAU, PLAUR, PLBD2, PLCB3, PLCD3, PLCG1, PLCG2, PLD1, PLD3, PLD6, PLEC, PLEKHA1, PLEKHA3, PLEKHA8, PLEKHA8P1, PLEKHB2, PLEKHF1, PLEKHF2, PLEKHG2,
PLEKHG4, PLEKHH3, PLEKHJ1, PLEKHM1P1, PLEKHM2, PLEKHM3, PLEKHN1, PLEKHO2, PLIN3, PLIN5, PLK1, PLK3, PLK4, PLLP, PLOD1, PLOD3, PLPBP, PLPP6, PLPPR3, PLRG1, PLSCR3, PLVAP, PLXNA3, PLXNB1, PLXNB3,
PMEL, PMM2, PMPCA, PMPCB, PMS2, PMS2P1, PMS2P3, PMS2P4, PMVK, PNKD, PNKP, PNMA1, PNMA8A, PNMT, PNO1, PNPLA2, PNPLA4, PNPLA6, PNPLA7, PNPLA8, PNPT1, PNRC1, PNRC2, POC1A, POC1B,
POC1B-GALNT4, POC5, PODNL1, PODXL2, POFUT1, POFUT2, POFUT3, POFUT4, POGK, POGLUT1, POGLUT2, POGZ, POLA1, POLA2, POLB, POLD2, POLD4, POLDIP2, POLDIP3, POLE, POLE2, POLE3, POLE4, POLG, POLG2,
POLH, POLK, POLM, POLQ, POLR1A, POLR1B, POLR1C, POLR1D, POLR1E, POLR1F, POLR1G, POLR1H, POLR2A, POLR2B, POLR2C, POLR2D, POLR2E, POLR2F, POLR2G, POLR2H, POLR2I, POLR2J3, POLR2L, POLR2M, POLR3A,
POLR3B, POLR3C, POLR3D, POLR3E, POLR3F, POLR3G, POLR3H, POLRMT, POM121, POM121C, POMGNT2, POMP, POMT1, POMT2, POMZP3, PON2, POP1, POP4, POP5, POP7, POR, POT1, POU2F1, POU3F1, POU4F1,
POU6F1, PPA1, PPA2, PPAN, PPAN-P2RY11, PPARD, PPARGC1B, PPAT, PPCDC, PPCS, PPDPF, PPFIA1, PPFIA3, PPFIBP1, PPHLN1, PPIA, PPIB, PPID, PPIE, PPIF, PPIG, PPIH, PPIL1, PPIL2, PPIL4,
PPIL6, PPM1B, PPM1D, PPM1E, PPM1F, PPM1G, PPM1J, PPM1K, PPM1M, PPM1N, PPME1, PPOX, PPP1CA, PPP1CB, PPP1CC, PPP1R12A, PPP1R12B, PPP1R12C, PPP1R13L, PPP1R14A, PPP1R14B, PPP1R15A, PPP1R15B, PPP1R16B, PPP1R2,
PPP1R21, PPP1R27, PPP1R35, PPP1R37, PPP1R3B, PPP1R3D, PPP1R3E, PPP1R7, PPP1R9B, PPP2CA, PPP2CB, PPP2R1A, PPP2R1B, PPP2R2A, PPP2R3B, PPP2R3C, PPP2R5A, PPP2R5B, PPP2R5C, PPP3CB, PPP3CC, PPP3R1, PPP4C, PPP4R1, PPP4R1L,
PPP4R3A, PPP4R3B, PPP5C, PPP6C, PPP6R1, PPP6R2, PPP6R3, PPRC1, PPT1, PPTC7, PQBP1, PRADC1, PRAME, PRC1, PRCC, PRCD, PRCP, PRDM10, PRDM10-DT, PRDM15, PRDM4, PRDX1, PRDX2, PRDX4, PRDX5,
PRDX6, PREB, PRELID1, PRELID2, PRELID3A, PRELID3B, PREP, PREPL, PREX1, PRH1-PRR4, PRICKLE3, PRICKLE4, PRIM1, PRIMPOL, PRKAA1, PRKAB1, PRKAB2, PRKACA, PRKACB, PRKAG1, PRKAR1A, PRKAR1B, PRKAR2B, PRKCA, PRKCB,
PRKCD, PRKCI, PRKCQ, PRKCSH, PRKDC, PRKN, PRKRA, PRKRIP1, PRKX, PRMT1, PRMT2, PRMT2IP, PRMT3, PRMT5, PRMT6, PRMT7, PRNP, PROCA1, PRORP, PRORSD1P, PROS1, PROSER2, PROSER3, PRP4K, PRPF19,
PRPF3, PRPF31, PRPF38A, PRPF38B, PRPF4, PRPF40A, PRPF40B, PRPF6, PRPF8, PRPS2, PRPSAP1, PRPSAP2, PRR11, PRR12, PRR13, PRR14, PRR14L, PRR19, PRR29, PRR7, PRRC1, PRRC2C, PRRG2, PRRT3, PRRT4,
PRSS12, PRSS21, PRSS27, PRSS30P, PRUNE1, PRXL2B, PRXL2C, PSAP, PSCA, PSD4, PSEN1, PSEN2, PSENEN, PSIP1, PSKH1, PSMA1, PSMA2, PSMA3-AS1, PSMA4, PSMA5, PSMA6, PSMA7, PSMB1, PSMB10, PSMB2,
PSMB3, PSMB4, PSMB5, PSMB7, PSMC1, PSMC2, PSMC3IP, PSMC4, PSMC5, PSMD1, PSMD10, PSMD11, PSMD12, PSMD13, PSMD14, PSMD2, PSMD3, PSMD4, PSMD5, PSMD6, PSMD7, PSMD8, PSMD9, PSME3, PSME4,
PSMG1, PSMG2, PSMG3, PSMG4, PSPH, PSRC1, PSTK, PSTPIP2, PTAR1, PTBP1, PTBP3, PTCD1, PTCD3, PTDSS1, PTDSS2, PTEN, PTGER3, PTGES2, PTGES3, PTGFRN, PTGR3, PTH2, PTK2, PTK2B, PTMA,
PTMS, PTOV1, PTP4A1, PTP4A2, PTPA, PTPDC1, PTPMT1, PTPN1, PTPN11, PTPN12, PTPN18, PTPN2, PTPN23, PTPN6, PTPN7, PTPN9, PTPRCAP, PTPRM, PTPRN2, PTPRS, PTPRU, PTRH1, PTRH2, PTRHD1, PTS,
PTTG1IP, PUDP, PUF60, PUM3, PURA, PURB, PURG, PUS1, PUS10, PUS7, PUSL1, PVR, PWP1, PWP2, PXK, PXMP2, PXMP4, PXT1, PXYLP1, PYCR1, PYCR2, PYCR3, PYGO2, PYM1, QDPR,
QKI, QPCTL, QPRT, QRFP, QRSL1, QSER1, QSOX1, QSOX2, QTGAL, QTMAN, QTRT1, QTRT2, R3HCC1, R3HCC1L, R3HDM1, R3HDM4, RAB10, RAB11A, RAB11FIP1, RAB11FIP2, RAB12, RAB14, RAB18, RAB1A, RAB1B,
RAB22A, RAB23, RAB24, RAB26, RAB27A, RAB28, RAB29, RAB2A, RAB2B, RAB30, RAB31, RAB32, RAB33B, RAB34, RAB35, RAB36, RAB37, RAB39A, RAB3GAP2, RAB3IL1, RAB40C, RAB4A, RAB4B, RAB4B-EGLN2, RAB5A,
RAB5B, RAB5C, RAB5IF, RAB6A, RAB7A, RAB8A, RAB8B, RABAC1, RABEP1, RABEP2, RABEPK, RABGAP1L, RABGEF1, RABGGTA, RABIF, RABL2A, RABL2B, RABL6, RAC1, RAC2, RAC3, RACGAP1, RACK1, RAD1, RAD17,
RAD18, RAD21, RAD21-AS1, RAD21L1, RAD23A, RAD23B, RAD50, RAD51, RAD51AP1, RAD51B, RAD51C, RAD51D, RAD51L3-RFFL, RAD54B, RAD54L, RAD9A, RAD9B, RADIL, RAE1, RAET1K, RAF1, RAI14, RALA, RALB, RALBP1,
RALGAPA2, RALGAPB, RALGDS, RALGPS2, RALY, RAN, RANBP1, RANBP10, RANBP2, RANBP6, RANBP9, RANGAP1, RAP1A, RAP1B, RAP1GAP, RAP2B, RAP2C, RAPGEF3, RAPGEF6, RAPGEFL1, RARS1, RARS2, RASA1, RASA2, RASA3,
RASA4CP, RASAL2, RASD2, RASGRP2, RASIP1, RASL11A, RASSF3, RASSF4, RASSF7, RAVER1, RB1, RB1CC1, RBAK, RBAK-RBAKDN, RBBP4, RBBP6, RBBP8, RBBP9, RBCK1, RBFA, RBKS, RBL1, RBL2, RBM12, RBM14,
RBM14-RBM4, RBM15, RBM15B, RBM17, RBM18, RBM19, RBM22, RBM28, RBM3, RBM33, RBM34, RBM38, RBM39, RBM45, RBM48, RBM6, RBM7, RBMXL1, RBSN, RBX1, RC3H2, RCAN1, RCAN3, RCAN3AS, RCBTB1

Gene list: ETS1_K562_hg19_2
